Structure: tracheal section
Species: Drosophila melanogaster
Database: Alliance of Genome Resources curated wild-type expression
Description: Section of the tracheal system, consisting of cuticle-lined epithelium.
Identifier: FBbt:00005043
Parent terms: is a epithelial tube; part of tracheal system
Child terms with annotated genes: embryonic/larval tracheal section (339); pupal tracheal section (5); adult tracheal section (19); tracheal node (3); tracheal branch (177)
Further genes annotated only to more specific terms: 344

Genes expressed here (19):
- Btk (Bruton tyrosine kinase): (embryonic stage 15, RNA in situ) PMID:2129225
- btl (breathless): (adult stage, in situ reporter) PMID:15620646
- Chc (Clathrin heavy chain): (embryonic stage 16, immunohistochemistry); (embryonic stage 14, immunohistochemistry); 1 more
- crb (crumbs): (embryonic stage 14, immunohistochemistry) PMID:21172808; (embryonic stage 13, immunohistochemistry) PMID:21172808; 6 more
- Delta (delta): (embryonic stage, RNA in situ) PMID:16453806
- ftz-f1 (ftz transcription factor 1): (pharate adult stage P14, immunohistochemistry) PMID:24611773
- Gfat1 (Glutamine:fructose-6-phosphate aminotransferase 1): (embryonic stage 16, RNA in situ) PMID:11716769; (embryonic stage 17, RNA in situ) PMID:11716769
- knk (knickkopf): (embryonic stage 15, immunohistochemistry) PMID:16339194; (embryonic stage 17, immunohistochemistry) PMID:16339194; 6 more
- Nach (nach): (embryonic stage 15, RNA in situ) PMID:12571352; (embryonic stage 17, RNA in situ) PMID:12571352; 1 more
- path (pathetic): (third instar larval stage, in situ reporter) PMID:7796812
- ppk11 (pickpocket 11): (embryonic stage 15, RNA in situ) PMID:12571352; (embryonic stage 16, RNA in situ) PMID:12571352; 1 more
- RapGAP1 (Rap GTPase activating protein 1): (larval stage, in situ reporter) PMID:11856529; (prepupal stage, in situ reporter) PMID:11856529; 1 more
- sas (stranded at second): (embryonic stage 16, RNA in situ) PMID:1339334; (embryonic stage 15, RNA in situ) PMID:1339334
- scf (supercoiling factor): (larval stage, immunohistochemistry) PMID:9774687
- Ser (Serrate): (embryonic stage, protein expression) PMID:1840519; (embryonic stage, transcript expression) PMID:2125287; 1 more
- Ten-m (Tenascin major): (embryonic stage 13, RNA in situ) PMID:8070401
- trh (trachealess): (embryonic stage 14, RNA in situ) PMID:16277982; (embryonic stage, immunohistochemistry) PMID:12117809
- upd2 (unpaired 2): (embryonic stage 10, RNA in situ) PMID:16277982
- vn (vein): (wandering third instar larval stage, in situ reporter) PMID:22595244
